# 10q22q23 copy number variation

Organism: Homo sapiens
Source: Harmonizome dataset WikiPathways Pathways 2024
Set type: pathway
Association: protein-pathway associations from curated pathways
Measurement: association by literature curation

Genes (62):
ACTN2, ADAM10, ADIRF, AFG3L2, BMP2, BMPR1A, BUB1B, CCSER2, CDHR1, CEBPA, DNAJB13, DYDC1, DYDC2, ERBB4, FAM25A, GHITM, GLUD1, GPR15, GPR15LG, GRID1, IQUB, LDB3, LRIT1, LRIT2, MAD2L2,
MAS1, MAT1A, MMRN2, NFKB1, NME5, NRG3, OPN4, PDS5A, PDS5B, PPARG, PRXL2A, RAD21, RGR, ROPN1L, RSPH1, RSPH14, RSPH3, RSPH4A, RSPH6A, RSPH9, SF3B4, SH2D4B, SH3GL3, SHLD1, SHLD2,
SHLD3, SIRT4, SMC1A, SMC3, SNCG, STAG1, SUSD2, TNFSF11, TSPAN14, VEGFA, WAPL, ZMYND11

Link: https://www.wikipathways.org/pathways/WP5402.html
